# acid pH resistance: increased (sodium citrate)

Organism: Saccharomyces cerevisiae S288C
Source: Saccharomyces Genome Database phenotype annotations

Genes whose perturbation gives this phenotype (1):
- TSA1 (thioredoxin peroxidase TSA1): null, classical genetics, low pH (pH 5.0) PMID:10681558

Parent terms: is a acid pH resistance: increased
